Organism: Homo sapiens
Source: Harmonizome dataset DisGeNET Gene-Disease Associations
Set type: disease
Association: gene-disease associations curated from genetic association studies
Measurement: genetic association by data aggregation from genome-wide association and other genetic association studies

Genes (31):
- TNFRSF10B (TNF receptor superfamily member 10b)
- MPO (myeloperoxidase)
- GBP6 (guanylate binding protein family member 6)
- PDPN (podoplanin)
- CD274 (CD274 molecule)
- SERPINB5 (serpin family B member 5)
- VEGFA (vascular endothelial growth factor A)
- TP53 (tumor protein p53)
- GZMB (granzyme B)
- NGFR (nerve growth factor receptor)
- NES (nestin)
- TXN (thioredoxin)
- HDAC2 (histone deacetylase 2)
- HAT1 (histone acetyltransferase 1)
- CCL2 (C-C motif chemokine ligand 2)
- ING1 (inhibitor of growth family member 1)
- DDX60 (DExD/H-box helicase 60)
- CD68 (CD68 molecule)
- CD44 (CD44 molecule (IN blood group))
- MAP1LC3B (microtubule associated protein 1 light chain 3 beta)
- NR3C1 (nuclear receptor subfamily 3 group C member 1)
- FLT4 (fms related receptor tyrosine kinase 4)
- SQSTM1 (sequestosome 1)
- BRAF (B-Raf proto-oncogene, serine/threonine kinase)
- PTEN (phosphatase and tensin homolog)
- FOXP3 (forkhead box P3)
- NANOG (Nanog homeobox)
- HIF1A (hypoxia inducible factor 1 subunit alpha)
- MSN (moesin)
- ALDH1A1 (aldehyde dehydrogenase 1 family member A1)
- BCL2 (BCL2 apoptosis regulator)

Gene list: Squamous Cell Carcinoma Of Lip
Link: https://www.disgenet.org/browser/0/1/0/C0280302
